Structure: gastric caecum
Species: Drosophila melanogaster
Database: Alliance of Genome Resources curated wild-type expression
Description: Blind sac that branches from the anterior-most region of the embryonic/larva midgut (ventriculus). There are four of these per animal. Their cells have a similar morphology to those of the midgut epithelium.
Identifier: FBbt:00005781
Synonyms: embryonic/larval gastric caecum; larval gastric caecum
Parent terms: is a anterior endoderm derivative; is a diverticulum of gut; part of embryonic/larval midgut; part of larval caeca region

Genes expressed here (214):
- 14-3-3epsilon: (wandering third instar larval stage, in situ reporter)
- Ac76E: (third instar larval stage, RNA in situ) PMID:19651894
- Acbp4: (embryonic stage 16, RNA in situ); (embryonic stage 14, RNA in situ); 2 more
- Adh: (third instar larval stage, RNA in situ) PMID:2501128; (larval stage, RNA in situ) PMID:2501128; 3 more
- Ae2: (larval stage, transcript expression) PMID:27250760
- anox: (embryonic stage 13, RNA in situ); (embryonic stage 14, RNA in situ); 2 more
- AP-2mu: (embryonic stage 13, RNA in situ) PMID:10375633
- Apoltp: (wandering third instar larval stage, immunohistochemistry) PMID:26121667
- aralar1: (embryonic stage 14, RNA in situ); (embryonic stage 15, RNA in situ); 2 more
- Atf3 (Activating transcription factor 3): (wandering third instar larval stage, in situ reporter) PMID:22851689
- ATP7: (third instar larval stage, in situ reporter) PMID:18321764
- Atpalpha: (larval stage, transcript expression) PMID:27250760
- ATPsynF: (embryonic stage 15, RNA in situ); (embryonic stage 16, RNA in situ); 2 more
- blp: (embryonic stage 16, RNA in situ); (embryonic stage 13, RNA in situ); 2 more
- bmm: (third instar larval stage, RNA in situ) PMID:16054079
- bnl: (wandering third instar larval stage, in situ reporter)
- CAH2 (Carbonic anhydrase 2): (larval stage, transcript expression) PMID:27250760
- CAH3: (larval stage, transcript expression) PMID:27250760
- CAH7: (larval stage, transcript expression) PMID:27250760
- Cbs: (embryonic stage 15, RNA in situ); (embryonic stage 16, RNA in situ); 2 more
- CCT3 (Chaperonin containing TCP1 subunit 3): (embryonic stage 16, RNA in situ); (embryonic stage 13, RNA in situ); 2 more
- CG10413 (uncharacterized protein): (larval stage, transcript expression) PMID:27250760
- CG10631: (embryonic stage 15, RNA in situ); (embryonic stage 16, RNA in situ); 2 more
- CG11334: (embryonic stage 14, RNA in situ); (embryonic stage 15, RNA in situ); 2 more
- CG11771: (embryonic stage 13, RNA in situ); (embryonic stage 16, RNA in situ); 2 more
- CG11961: (embryonic stage 16, RNA in situ); (embryonic stage 13, RNA in situ); 2 more
- CG13126 (uncharacterized protein): (embryonic stage 14, RNA in situ); (embryonic stage 15, RNA in situ); 2 more
- CG13220: (embryonic stage 13, RNA in situ); (embryonic stage 14, RNA in situ); 2 more
- CG13506: (embryonic stage 13, RNA in situ); (embryonic stage 16, RNA in situ); 2 more
- CG14253 (uncharacterized protein): (embryonic stage 15, RNA in situ); (embryonic stage 16, RNA in situ); 2 more
- CG15347: (embryonic stage 14, RNA in situ); (embryonic stage 15, RNA in situ); 2 more
- CG17292: (embryonic stage 13, RNA in situ); (embryonic stage 14, RNA in situ); 2 more
- CG17841: (embryonic stage 13, RNA in situ); (embryonic stage 15, RNA in situ); 2 more
- CG30031 (uncharacterized protein): (third instar larval stage, in situ reporter) PMID:23805892; (second instar larval stage, in situ reporter) PMID:23805892
- CG30116: (embryonic stage 16, RNA in situ); (embryonic stage 14, RNA in situ); 2 more
- CG3106: (embryonic stage 13, RNA in situ); (embryonic stage 14, RNA in situ); 2 more
- CG31259: (embryonic stage 13, RNA in situ); (embryonic stage 15, RNA in situ); 2 more
- CG32500: (embryonic stage 13, RNA in situ); (embryonic stage 16, RNA in situ); 2 more
- CG32857: (embryonic stage 16, RNA in situ); (embryonic stage 13, RNA in situ); 2 more
- CG33502: (embryonic stage 15, RNA in situ); (embryonic stage 14, RNA in situ); 2 more
- CG34179: (embryonic stage 14, RNA in situ); (embryonic stage 15, RNA in situ); 2 more
- CG3420: (embryonic stage 15, RNA in situ); (embryonic stage 13, RNA in situ); 2 more
- CG3792: (embryonic stage 15, RNA in situ); (embryonic stage 13, RNA in situ); 2 more
- CG3829: (third instar - cleared gut stage, RNA in situ) PMID:21948708; (third instar - uncleared gut stage, RNA in situ) PMID:21948708; 1 more
- CG3860: (embryonic stage 13, RNA in situ); (embryonic stage 15, RNA in situ); 2 more
- CG42404: (wandering third instar larval stage, in situ reporter)
- CG44250: (embryonic stage 15, RNA in situ); (embryonic stage 13, RNA in situ); 2 more
- CG4679: (embryonic stage 16, RNA in situ); (embryonic stage 15, RNA in situ); 2 more
- CG4752: (embryonic stage 15, RNA in situ); (embryonic stage 14, RNA in situ); 2 more
- CG4781: (embryonic stage 15, RNA in situ); (embryonic stage 14, RNA in situ); 2 more
- CG5033: (embryonic stage 16, RNA in situ); (embryonic stage 14, RNA in situ); 2 more
- CG5504: (embryonic stage 15, RNA in situ); (embryonic stage 13, RNA in situ); 2 more
- CG5966: (embryonic stage 13, RNA in situ); (embryonic stage 15, RNA in situ); 2 more
- CG6126: (embryonic stage 15, RNA in situ); (embryonic stage 14, RNA in situ); 2 more
- CG6933: (embryonic stage 16, RNA in situ); (embryonic stage 14, RNA in situ); 2 more
- CG7215: (embryonic stage 13, RNA in situ); (embryonic stage 15, RNA in situ); 2 more
- CG7970: (embryonic stage 15, RNA in situ); (embryonic stage 13, RNA in situ); 2 more
- CG7987: (embryonic stage 15, RNA in situ); (embryonic stage 14, RNA in situ); 2 more
- CG7992: (embryonic stage 14, RNA in situ); (embryonic stage 15, RNA in situ); 2 more
- CG8635: (embryonic stage 13, RNA in situ); (embryonic stage 16, RNA in situ); 2 more
- CG9231: (embryonic stage 16, RNA in situ); (embryonic stage 14, RNA in situ); 2 more
- CG9568: (embryonic stage 15, RNA in situ); (embryonic stage 16, RNA in situ); 2 more
- CG9701: (embryonic stage 16, RNA in situ); (embryonic stage 13, RNA in situ); 2 more
- Chchd3: (embryonic stage 13, RNA in situ); (embryonic stage 15, RNA in situ); 2 more
- clu: (embryonic stage 15, RNA in situ); (embryonic stage 14, RNA in situ); 2 more
- cnn (centrosomin): (embryonic stage 15, immunohistochemistry) PMID:8582295; (embryonic stage 16, immunohistochemistry) PMID:8582295; 1 more
- Cox10: (embryonic stage 15, RNA in situ); (embryonic stage 13, RNA in situ); 2 more
- COX5B: (embryonic stage 14, RNA in situ); (embryonic stage 16, RNA in situ); 2 more
- crp: (larval stage, immunohistochemistry) PMID:25888431; (third instar larval stage, RNA in situ) PMID:25888431
- crq: (third instar - partially cleared gut stage, RNA in situ) PMID:21948708; (third instar - uncleared gut stage, RNA in situ) PMID:21948708; 1 more
- CtsL1: (embryonic stage 16, RNA in situ) PMID:7851441
- Cyp12a4: (third instar larval stage, RNA in situ) PMID:19289821
- Cyp12a5: (third instar larval stage, RNA in situ) PMID:19289821
- Cyp12d1-d: (third instar larval stage, RNA in situ) PMID:19289821
- Cyp12d1-p: (third instar larval stage, RNA in situ) PMID:19289821
- Cyp18a1 (Cytochrome P450 18a1): (early third instar larval stage, RNA in situ) PMID:20932968
- Cyp4ac3: (third instar larval stage, RNA in situ) PMID:19289821
- Cyt-c-p: (embryonic stage 13, RNA in situ); (embryonic stage 15, RNA in situ); 2 more
- Dg: (embryonic stage 16, immunohistochemistry) PMID:18820475
- dnk: (embryonic stage 16, RNA in situ); (embryonic stage 15, RNA in situ); 2 more
- Dph5: (embryonic stage 16, RNA in situ); (embryonic stage 13, RNA in situ); 2 more
- dpp: (embryonic stage 15, transcript expression) PMID:1983114; (embryonic stage 12, transcript expression) PMID:7918101; 3 more
- E2f1: (embryonic stage 15, RNA in situ); (embryonic stage 14, RNA in situ); 2 more
- Eglp4: (larval stage, transcript expression) PMID:27250760
- Eip93F: (prepupal stage P3, immunohistochemistry) PMID:22308414
- Elp3: (embryonic stage 13, RNA in situ); (embryonic stage 15, RNA in situ); 2 more
- Fdx2 (Ferredoxin 2): (embryonic stage 14, RNA in situ); (embryonic stage 16, RNA in situ); 2 more
- FeCH: (embryonic stage 16, RNA in situ); (embryonic stage 15, RNA in situ); 2 more
- Fkbp12: (embryonic stage 17, immunohistochemistry) PMID:30637096
- Fkbp39: (embryonic stage 16, RNA in situ); (embryonic stage 14, RNA in situ); 2 more
- galectin: (embryonic stage 14, RNA in situ); (embryonic stage 15, RNA in situ); 2 more
- Galphaf: (embryonic stage, RNA in situ) PMID:7683429
- gbb: (embryonic stage 14, RNA in situ) PMID:1601181; (embryonic stage 12, RNA in situ) PMID:1601181; 1 more
- GILT1: (wandering third instar larval stage, in situ reporter)
- glob1: (third instar larval stage, immunohistochemistry) PMID:26426154
- Got2: (embryonic stage 13, RNA in situ); (embryonic stage 15, RNA in situ); 2 more
- Grip: (embryonic stage 13, RNA in situ); (embryonic stage 15, RNA in situ); 2 more
- Hmt-1: (embryonic stage 13, RNA in situ); (embryonic stage 14, RNA in situ); 2 more
- Hnf4 (Hepatocyte nuclear factor 4): (wandering third instar larval stage, immunohistochemistry) PMID:19254568
- Hr96: (late third instar larval stage, immunohistochemistry) PMID:16814731
- Hsp110: (third instar larval stage, in situ reporter) PMID:10767537
- Idh3a: (embryonic stage 15, RNA in situ); (embryonic stage 13, RNA in situ); 2 more
- Idh3b: (embryonic stage 16, RNA in situ); (embryonic stage 15, RNA in situ); 2 more
- Ilp3: (third instar larval stage, in situ reporter) PMID:19319573
- indra: (embryonic stage 13, RNA in situ); (embryonic stage 15, RNA in situ); 2 more
- InR: (embryonic stage 15, RNA in situ) PMID:17462750
- insc: (embryonic stage 16, in situ reporter) PMID:8626022; (embryonic stage 17, northern) PMID:8626022; 7 more
- IP3K2: (embryonic stage 15, RNA in situ); (embryonic stage 14, RNA in situ); 2 more
- Itgbn: (larval stage, immunohistochemistry) PMID:8076521
- Jon65Aiv: (second instar larval stage, protein expression) PMID:23805892; (third instar larval stage, protein expression) PMID:23805892
- Kaz1-ORFB: (embryonic stage 15, RNA in situ); (embryonic stage 13, RNA in situ); 2 more
- kcc: (larval stage, transcript expression) PMID:27250760
- kis: (wandering third instar larval stage, in situ reporter)
- kraken: (embryonic stage 16, RNA in situ) PMID:9831651; (embryonic stage 15, RNA in situ) PMID:9831651; 2 more
- l(3)03773: (wandering third instar larval stage, in situ reporter)
- l(3)j11B2: (wandering third instar larval stage, in situ reporter)
- l(3)j1B8: (wandering third instar larval stage, in situ reporter)
- La: (embryonic stage 13, RNA in situ); (embryonic stage 16, RNA in situ); 2 more
- Larp7: (larval stage, immunohistochemistry) PMID:22379134
- LeuRS-m: (embryonic stage 15, RNA in situ); (embryonic stage 13, RNA in situ); 2 more
- Lim3: (embryonic stage 14, RNA in situ); (embryonic stage 13, RNA in situ); 2 more
- lin-52: (third instar larval stage, RNA in situ) PMID:22178095
- Lkr: (third instar larval stage, in situ reporter) PMID:30457986
- lncRNA:Hsromega: (third instar larval stage, RNA in situ) PMID:8641048
- lncRNA:roX1: (third instar larval stage, RNA in situ) PMID:9038336
- Lpin: (third instar larval stage, immunohistochemistry) PMID:21300783; (adult stage, immunohistochemistry) PMID:21300783
- Lrpprc2: (embryonic stage 15, RNA in situ); (embryonic stage 13, RNA in situ); 2 more
- LysD: (larval stage, northern) PMID:1588905
- LysS: (larval stage, nuclease protection assay) PMID:8159165
- mAcon1: (embryonic stage 15, RNA in situ); (embryonic stage 13, RNA in situ); 2 more
- Mccc2 (Methylcrotonoyl-CoA carboxylase 2): (embryonic stage 13, RNA in situ); (embryonic stage 16, RNA in situ); 2 more
- mEFTs: (embryonic stage 14, RNA in situ); (embryonic stage 15, RNA in situ); 2 more
- mex1: (embryonic stage 16, RNA in situ); (embryonic stage 14, RNA in situ); 2 more
- mge: (embryonic stage 15, RNA in situ); (embryonic stage 13, RNA in situ); 2 more
- mirr: (embryonic stage 11, in situ reporter) PMID:28305845; (embryonic stage 15, in situ reporter) PMID:28305845; 6 more
- mRpL1: (embryonic stage 16, RNA in situ); (embryonic stage 13, RNA in situ); 2 more
- mRpL12: (embryonic stage 16, RNA in situ); (embryonic stage 15, RNA in situ); 2 more
- mRpL14: (embryonic stage 15, RNA in situ); (embryonic stage 13, RNA in situ); 2 more
- mRpL23: (embryonic stage 14, RNA in situ); (embryonic stage 15, RNA in situ); 2 more
- mRpL24 (mitochondrial ribosomal protein L24): (embryonic stage 13, RNA in situ); (embryonic stage 15, RNA in situ); 2 more
- mRpL40: (embryonic stage 13, RNA in situ); (embryonic stage 15, RNA in situ); 2 more
- mRpL45: (embryonic stage 15, RNA in situ); (embryonic stage 14, RNA in situ); 2 more
- mRpL9: (embryonic stage 14, RNA in situ); (embryonic stage 13, RNA in situ); 2 more
- mRpS26: (embryonic stage 15, RNA in situ); (embryonic stage 13, RNA in situ); 2 more
- mRpS29: (embryonic stage 14, RNA in situ); (embryonic stage 13, RNA in situ); 2 more
- mRpS31: (embryonic stage 13, RNA in situ); (embryonic stage 15, RNA in situ); 2 more
- mRpS6 (mitochondrial ribosomal protein S6): (embryonic stage 14, RNA in situ); (embryonic stage 13, RNA in situ); 2 more
- mthl9: (embryonic stage 15, RNA in situ); (embryonic stage 16, RNA in situ); 2 more
- MtnB: (third instar larval stage, in situ reporter) PMID:26545796
- Myd88: (embryonic stage 16, RNA in situ); (embryonic stage 15, RNA in situ); 2 more
- Myo31DF: (late embryonic stage, immunohistochemistry) PMID:7589814
- Myo61F: (late embryonic stage, immunohistochemistry) PMID:7589814; (wandering third instar larval stage, immunohistochemistry) PMID:17855510
- nclb: (embryonic stage 13, RNA in situ); (embryonic stage 16, RNA in situ); 2 more
- ND-18: (embryonic stage 14, RNA in situ); (embryonic stage 15, RNA in situ); 2 more
- ND-42: (embryonic stage 14, RNA in situ); (embryonic stage 15, RNA in situ); 2 more
- ND-B14: (embryonic stage 15, RNA in situ); (embryonic stage 16, RNA in situ); 2 more
- Nha1: (larval stage, transcript expression) PMID:27250760
- Nipsnap: (embryonic stage 15, RNA in situ); (embryonic stage 14, RNA in situ); 2 more
- nmd: (embryonic stage 13, RNA in situ); (embryonic stage 15, RNA in situ); 2 more
- nrv1: (larval stage, transcript expression) PMID:27250760
- P32: (embryonic stage 15, RNA in situ); (embryonic stage 13, RNA in situ); 2 more
- p38b: (embryonic stage 15, RNA in situ); (embryonic stage 14, RNA in situ); 2 more
- Pebp1: (embryonic stage 16, RNA in situ); (embryonic stage 15, RNA in situ); 2 more
- pes: (third instar - cleared gut stage, RNA in situ) PMID:21948708; (wandering third instar larval stage, RNA in situ) PMID:21948708
- PGS1: (embryonic stage 16, RNA in situ); (embryonic stage 15, RNA in situ); 2 more
- pHCl-2: (larval stage, transcript expression) PMID:27250760
- Pka-C1: (wandering third instar larval stage, in situ reporter); (embryonic stage, in situ reporter)
- PRL-1: (first instar larval stage, immunohistochemistry) PMID:23577193; (third instar larval stage, immunohistochemistry) PMID:23577193; 1 more
- Prx5: (embryonic stage 13, RNA in situ); (embryonic stage 14, RNA in situ); 2 more
- Ptp52F: (prepupal stage P1, immunohistochemistry) PMID:22780963
- Pxn: (larval stage, RNA in situ) PMID:8062820
- Rab11: (third instar larval stage, immunohistochemistry) PMID:19039786
- RFeSP: (embryonic stage 16, RNA in situ); (embryonic stage 13, RNA in situ); 2 more
- RhoGAP1A: (embryonic stage 13, RNA in situ); (embryonic stage 14, RNA in situ); 2 more
- Roe1 (Roe1): (embryonic stage 14, RNA in situ); (embryonic stage 15, RNA in situ); 2 more
- RPA1: (embryonic stage 15, RNA in situ); (embryonic stage 16, RNA in situ); 2 more
- Rtel1: (embryonic stage 16, RNA in situ); (embryonic stage 13, RNA in situ); 2 more
- scb (scab): (embryonic stage 17, RNA in situ) PMID:9409675
- Scr: (embryonic stage 17, immunohistochemistry) PMID:1983114; (embryonic stage 14, immunohistochemistry) PMID:1983114; 2 more
- shd: (third instar larval stage, RNA in situ) PMID:19289821
- shg: (embryonic stage, in situ reporter)
- shn: (embryonic stage 14, RNA in situ) PMID:7774017
- SLIRP1: (embryonic stage 14, RNA in situ); (embryonic stage 15, RNA in situ); 2 more
- slmo: (embryonic stage 15, RNA in situ); (embryonic stage 16, RNA in situ); 2 more
- spir: (wandering third instar larval stage, in situ reporter)
- SuUR: (embryonic stage 13, RNA in situ); (embryonic stage 16, RNA in situ); 2 more
- swm: (third instar larval stage, RNA in situ) PMID:18245841
- Syx1A: (wandering third instar larval stage, in situ reporter)
- TFAM: (embryonic stage 13, RNA in situ); (embryonic stage 14, RNA in situ); 2 more
- tgy: (third instar larval stage, RNA in situ) PMID:18985719
- Thor: (larval stage, in situ reporter) PMID:8725239
- tkv: (embryonic stage 16, RNA in situ) PMID:8044838
- Tmem63: (adult stage, in situ reporter) PMID:38388853
- trx (trithorax): (third instar larval stage, immunohistochemistry) PMID:7958911
- Ttd14: (embryonic stage, in situ reporter); (wandering third instar larval stage, in situ reporter)
- ttm50: (embryonic stage 16, RNA in situ); (embryonic stage 14, RNA in situ); 2 more
- Uqcc1: (embryonic stage 13, RNA in situ); (embryonic stage 14, RNA in situ); 2 more
- ValRS-m: (embryonic stage 14, RNA in situ); (embryonic stage 16, RNA in situ); 2 more
- Vha100-2: (larval stage, transcript expression) PMID:27250760
- Vha100-5: (larval stage, transcript expression) PMID:27250760
- Vha44: (embryonic stage 14, RNA in situ); (embryonic stage 15, RNA in situ); 2 more
- Vha55: (larval stage, transcript expression) PMID:27250760
- Vha68-2: (embryonic stage 14, RNA in situ); (embryonic stage 15, RNA in situ); 2 more
- VhaAC39-1: (embryonic stage 16, RNA in situ); (embryonic stage 15, RNA in situ); 2 more
- VhaSFD: (embryonic stage 15, RNA in situ); (embryonic stage 14, RNA in situ); 2 more
- vib: (wandering third instar larval stage, in situ reporter)
- vkg: (embryonic stage, in situ reporter)
- vri: (embryonic stage 15, immunohistochemistry) PMID:20507356
- vvl: (larval stage, immunohistochemistry) PMID:20457811
- wdb: (wandering third instar larval stage, in situ reporter)
- wde: (wandering third instar larval stage, in situ reporter)
- Wnt4 (Wnt oncogene analog 4): (embryonic stage 13, RNA in situ); (embryonic stage 14, RNA in situ); 3 more
- woc: (third instar larval stage, RNA in situ) PMID:10993670
- Zip89B: (third instar larval stage, in situ reporter) PMID:26545796
